Transcription factor: SIX1 (SIX homeobox 1)
Species: Homo sapiens
Database: UniBind robust binding sites
Method: ChIP-seq peaks with a well-placed motif match, within 1000 bases of a transcription start site; from most of the collection's experiments

Genes with a site, most supported first (590):
YTHDF2, AL035404.2, AC099788.1, LINC01755, AL162400.1, COL24A1, ENSG00000233730, ENSG00000244619, ADAMTS4, NDUFS2, RGS5, LOC107985451, TMEM9, ELF3, ENSG00000234678, AL691482.3, ELK4, KRT18P12, STUM, FAM107B, MKX, PRKG1, ANK3, AL592430.2, SGPL1,
ENSG00000289738, AC010163.1, ZMIZ1, PRXL2A, KAZALD1, KAZALD1-DT, NT5C2, FGFR2, LINC02641, LRRC27, IFITM2, ENSG00000288681, AC013762.1, NAV2, MAPK8IP1, PTPRJ, SLC29A2, RAB6A, AP002770.1, RDX, C11orf52, GRAMD1B, ENSG00000254842, ETV6, ABCC9,
LINC00941, ALG10B, COL2A1, ENSG00000277715, AC008119.1, COQ5, RIMBP2, ENSG00000229928, RNU2-6P, AL158195.1, OXGR1, ADPRHL1, ENSG00000259334, LOC102723670, SIX4, ENSG00000258957, AF111169.2, AL512791.1, TTC7B-AS2, CCDC88C, AL390254.1, CHRM5, EHD4, SEMA6D, SHC4,
CILP, SMAD6, ENSG00000278991, AP3B2, FSD2, AC108457.1, AC012409.1, ENSG00000259664, AC027277.2, RMI2, AC009121.4, ENSG00000287469, ZNF423, ENSG00000260057, ENSG00000280392, ENSG00000279123, CHST4, ENSG00000263311, AC006435.1, RAP1GAP2, WRAP53, TP53, ENSG00000273948, ENSG00000274836, ALDH3A1,
RNU6-920P, AC127024.2, ENSG00000279199, ENSG00000279775, KRT35, RND2, ETV4, MEOX1, NGFR, ENSG00000279036, TMEM100, METTL2A, PRKAR1A, SDK2, SMIM5, GNAL, AP005137.2, AP005131.2, CABLES1, RNF125, ENSG00000263917, RAB27B, LMAN1, MC4R, TSHZ1,
SLC39A3, ENSG00000267001, MPND, ENSG00000280394, AC005393.1, ENSG00000267395, IGFL4, ZNF331, MYADM, ENSG00000242136, ENSG00000224361, AC013480.1, SIX2, PPP4R3B-DT, PPP4R3B, ENSG00000226756, MRPS9-AS1, SULT1C2, LIMS2, ENSG00000228721, GALNT5, ACVR1, PDE11A, RNU5E-9P, PNKD,
AC093843.1, HES6, ENSG00000219159, ZCCHC3, PDYN-AS1, TMC2, LRRN4, ENSG00000230990, AL049794.2, PMEPA1, NKILA, B3GALT5, B3GALT5-AS1, LOC105376975, LOC124900559, PLXNB1, SEMA3B, ENSG00000232352, FRMD4B, RNA5SP136, ENSG00000239614, CCDC80, ENSG00000241397, TFDP2, PFN2,
ENSG00000278234, VEPH1, ARL14, AC007953.1, NMRAL2P, TPRG1, ENSG00000234076, AC147067.2, ZFYVE28, AFAP1, CPZ, C1QTNF7, CHRNA9, REST, FRAS1, FAM13A, LEF1, LEF1-AS1, C4orf51, FHIP1A, FHIP1A-DT, FBXW7, AC010387.1, UGT3A1, FYB1,
LINC01332, ENSG00000278905, RGMB, STARD4-AS1, DIAPH1, ENSG00000253660, ENSG00000248222, ENSG00000279752, BLOC1S5, BLOC1S5-TXNDC5, MAD2L1BP, GTPBP2, RN7SL509P, UST, CNKSR3, AL357075.3, LOC101928868, ENSG00000288520, MIR1273C, GPR146, HOXA6, HOXA-AS3, TNS3, ZNF736, SSC4D,
SEMA3C, MIR96, MIR183, TBXAS1, GBX1, TCIM, PXDNL, DERL1, ENSG00000253438, KIF24, FANCG, MIR4289, RAD23B, CDK5RAP2, AL157938.4, MIR361, ESPN, TMEM274P, RNU5E-1, AL021155.5, KAZN, ENSG00000223624, SRSF4, ENSG00000290045, ENSG00000279179,
AGO3, AL139286.2, TRAPPC3, MAP7D1, PLK3, ELAVL4, IFT25, LRRC42, ENSG00000237453, GADD45A, DNAJB4, AC103591.3, AL160006.1, C1orf54, DCAF8-DT, MPC2, DCAF6, ENSG00000224896, MYOG, LOC105371689, AL606753.2, ESRRG, ENSG00000286775, EPHX1, NID1,
RNU5F-8P, ZNF496, ZNF496-DT, ENSG00000289728, ENSG00000235141, CELF2-AS2, DCLRE1C, SVIL, EPC1, C10orf71, ENSG00000236208, MYPN, SPOCK2, IFIT3, IFITM1, IFITM3, ART5, CHRNA10, MMP26, ANO3, ENSG00000254819, AC018716.2, FNBP4, SLC36A4, HTR3A,
NRGN, ENSG00000256837, ENSG00000214772, ALG10, LIMA1, NFE2, AC024909.1, RPL9P24, MVK, MMAB, LINC00173, ENSG00000286586, HIP1R, KMT5A, AC055717.2, LOC124903135, FRY, ENSG00000234535, TPT1, ENSG00000170919, AL138963.4, LINC01198, KLF12, SPRY2, GPR180,
ENSG00000271625, ENSG00000229975, BIVM, POGLUT2, BIVM-ERCC5, ENSG00000233644, LRP10, ACIN1, LINC02303, FRMD6, ENSG00000258537, SPTB, ATP6V1D, EIF2S1, PLEKHD1, AL157996.2, TEDC1, AFG2B, AC022467.1, GALK2, COPS2, ENSG00000259467, ENSG00000289948, AC012404.2, C2CD4A,
AC027088.5, ENSG00000245750, MIR3713, RGMA, ENSG00000251209, ARRDC4, LUNAR1, UBE2I-AS1, CRAMP1, IFT140, TFAP4, TNRC6A, ATP2A1, ATP2A1-AS1, FBRS, RSPRY1, PSME3IP1, THAP11, PSKH1, MTSS2, LOC105371335, MAP1LC3B, GALNS, TRAPPC2L, CRK,
SLC2A4, RAB34, RAB11FIP4, PEX12, RPL27, LSM12, HOXB3, HOXB-AS3, STRADA, SLC16A6, ARSG, LINC01482, TTYH2, MGC16275, SEPTIN9, TBC1D16, AC110285.5, LOC124900410, GREB1L-AS1, NPC1, LAMA3, AQP4, AQP4-AS1, CXXC1, RNU6-219P,
ENSG00000266256, ENSG00000266989, MIR7-3HG, MIR7-3, UHRF1, ENSG00000289543, DHPS, ENSG00000285589, NACC1, KLF2-DT, CEP89, FAAP24, DMWD, CCDC8, SLC1A5, AC008622.2, KLK8, ZNF175, ENSG00000289967, PPP2R1A, BABAM2, RBKS, FEZ2, ATL2, MAP4K3-DT,
FBXO11, LOC100506235, TMEM127, RANBP2, ENSG00000270815, RBMS1, HOXD9, NFE2L2, MIR6512, CARF, WDR12, AC007879.2, IGFBP5, ENSG00000233143, TNS1-AS1, LOC124906119, FARSB, CHRNG, ENSG00000279484, GPC1, GZF1, MAPRE1, TNNC2, PTPN1, AL389889.1,
AF130359.1, LINC01549, CLDN14-AS1, ENSG00000289221, LCA5L, SH3BGR, MIR6508, TMPRSS3, CECR3, SNAP29, PI4KA, MIAT, ENSG00000226912, JOSD1, RPS19BP1, NAGA, Z99716.2, FBLN1, ANKRD28, MIR1284, AC104435.2, ZBTB11, ZBTB11-AS1, RDUR, LOC102724019,
WWTR1, WWTR1-AS1, RAP2B, AC117394.2, ENSG00000289885, RPL22L1, EPHB3, ETV5, AC092966.1, ENSG00000248660, RASSF6, CCNG2, COPS4, ARHGAP24, MIR4452, DAPP1, JADE1, ENSG00000145391, LINC02432, TRIM2, ENSG00000288637, TMEM131L, AC096736.1, IRF2, LOC124900197,
GDNF, ENSG00000248587, GPX8, DDX4, AC010406.1, RN7SL87P, GPR151, SPARC, CNOT8, MAT2B, SERPINB1, TGILR, NEDD9, CDKAL1, H4C4, DEF6, BICRAL, SRF, BMP5, FAXC, LOC100420531, TRAF3IP2, FCF1P10, TXLNB, LINC02941,
RGS17, AGPAT4, GPER1, AC004895.1, RPA3, UMAD1, ENSG00000283549, ENSG00000290106, SKAP2, ENSG00000227014, POU6F2-AS1, GLI3, YKT6, PDAP1, BUD31, PTCD1, CPSF4, LRRC17, RAB19, CNTNAP2, RP1L1, ARMC1, EYA1, AC111149.1, ENSG00000225885,
AC104316.2, TRAPPC9, RHPN1-AS1, MPDZ, AL162386.2, ENSG00000291185, SAXO1, RRAGA, APBA1, RNU6-1035P, SPTLC1, CORO2A, ENSG00000227482, SLC25A25, PTPA, AL161785.2, PRRT1B, AL445645.1, TMEM141, ENSG00000272896, MT-ND1, MT-TL1, MT-TV, MT-RNR2, MT-ND3,
MT-ND4, MT-CO3, MT-TG, MT-TR, MT-ND4L, TRAPPC2, MTMR8, PWWP3B, LHFPL1, IL13RA1, AIFM1, AL139234.1, GPC3-AS1, EOLA2, EOLA2-DT
